# autosomal dominant Robinow syndrome 3

Organism: Danio rerio
Source: Alliance of Genome Resources disease annotations
Evidence codes: IEA electronic annotation

A Robinow syndrome characterized by autosomal dominant inheritance of mesomelia, genital hypoplasia, and distinctive facial features comprising frontal bossing, prominent eyes, and a depressed nasal bridge that has material basis in heterozygous mutation in the DVL3 gene on chromosome 3q27.

Associated genes (1):
- dvl3a (dishevelled segment polarity protein 3a): implicated via orthology, IEA based on DVL3 (Hsa)

Identifier: DOID:0060767
Synonyms: DRS3; DVL3-RELATED CONDITION
Parent terms: is a autosomal dominant disease; is a Robinow syndrome
